Organism: Mus musculus
Source: Gene Ontology annotations
Aspect: biological process
Evidence codes: IEA electronic annotation; IMP mutant phenotype; ISO sequence orthology

Genes annotated directly (5):
- Hdac5 (histone deacetylase 5): involved in, IMP PMID:20181743
- Col4a1 (collagen, type IV, alpha 1): involved in, IEA; ISO
- Mtss1 (MTSS I-BAR domain containing 1): involved in, IMP PMID:20181743
- Pkd2 (polycystin 2, transient receptor potential cation channel): involved in, IMP PMID:20181743; IEA
- Mef2c (myocyte enhancer factor 2C): involved in, IMP PMID:20181743

Further genes annotated to more specific terms (81):
Wnt6, Klhl3, Wnt1, Sox8, Hnf1b, Tacstd2, Irx2, Gli3, Sall1, Lhx1, Pax8, Myc, Smad4, Wnt9b, Lzts2, Foxd1, Pax2, Lgr4, Adamts16, Bcl2, Pgf, Lgr5, Irx1, Dchs2, Pbx1,
Ctns, Hey1, Ctnnb1, Sox9, Hs3st3b1, Irx3, Greb1l, Osr1, Gzf1, Wt1, Tmem59l, Tcf21, Pkd1, Hoxa11, Pspn, Fmn1, Dlg1, Fgf8, Fat4, Dspp, Hs3st3a1, Commd5, Lama5, Ctnnbip1, Gata3,
Nog, Wnt11, Hes5, Gpc3, Six1, BC028528, Ilk, Gdnf, Hs2st1, Shh, Cd44, Wnt4, Bmp2, Npnt, Eya1, Agt, Fgf2, Cited1, Hes1, Fgf1, Wnk4, Dchs1, Timeless, Bmp4, Grem1,
Kif26b, Hoxd11, Ptch1, Mir216b, Mir217, Mir216a

GO term: renal tubule morphogenesis
The process in which the renal tubule is generated by specification of cell fate, through the maintenance of cell polarity, regulated cell proliferation and morphogenetic cell rearrangements, shape changes and growth. A renal tubule is a tube that filters, re-absorbs and secretes substances to rid an organism of waste and to play a role in fluid homeostasis.
Identifier: GO:0061333
Parent terms: is a epithelial tube morphogenesis; part of renal tubule development
Child terms with annotated genes: nephron tubule morphogenesis (80); epithelial cell proliferation involved in renal tubule morphogenesis (5)
